DNA-dependent protein kinase-DNA ligase 4 complex
Arabidopsis thaliana, Gene Ontology annotations

A large protein complex which is involved in the repair of DNA double-strand breaks and, in mammals, V(D)J recombination events. It consists of the DNA-dependent protein kinase catalytic subunit (DNA-PKcs), the DNA end-binding heterodimer Ku, the nuclear phosphoprotein XRCC4 or a homolog thereof, and DNA ligase IV.

Identifier: GO:0005958
Parent terms: is a nonhomologous end joining complex; is a nuclear protein-containing complex
Aspect: cellular component
Evidence codes: IBA biological aspect of ancestor

Genes annotated directly (1):
- XRCC4 (DNA ligase IV-binding protein): part of, IBA
